microRNA set: SH3BP2
Species: Homo sapiens
Database: miEAA, NPInter mature

microRNAs (1):
hsa-miR-331-3p
